microRNA set: Atf4
Species: Mus musculus
Database: miEAA, TransmiR Transcription factors precursor

microRNAs (76):
- mmu-mir-3535
- mmu-mir-7220
- mmu-mir-290b
- mmu-mir-6910
- mmu-mir-6985
- mmu-mir-12183
- mmu-mir-3057
- mmu-mir-5622
- mmu-mir-7061
- mmu-mir-345
- mmu-mir-12205
- mmu-mir-29b-2
- mmu-mir-486a
- mmu-mir-6926
- mmu-mir-211
- mmu-mir-29c
- mmu-mir-582
- mmu-mir-6236
- mmu-mir-1936
- mmu-mir-6350
- mmu-mir-6539
- mmu-mir-1902
- mmu-mir-3084-2
- mmu-mir-707
- mmu-mir-6950
- mmu-mir-12180
- mmu-mir-6948
- mmu-mir-3097
- mmu-mir-6916
- mmu-mir-6937
- mmu-mir-6977
- mmu-mir-8095
- mmu-mir-5623
- mmu-mir-701
- mmu-mir-6930
- mmu-mir-292b
- mmu-mir-6367
- mmu-mir-6984
- mmu-mir-7047
- mmu-mir-6967-2
- mmu-mir-1932
- mmu-mir-675
- mmu-mir-6921
- mmu-mir-7225
- mmu-mir-7011
- mmu-mir-760
- mmu-mir-1970b
- mmu-mir-12201
- mmu-mir-686
- mmu-mir-7656
- mmu-mir-12185
- mmu-mir-3089
- mmu-mir-7039
- mmu-mir-7064
- mmu-mir-5107
- mmu-mir-6541
- mmu-mir-7048
- mmu-mir-7057
- mmu-mir-6999
- mmu-mir-8098
- mmu-mir-146b
- mmu-mir-6967-1
- mmu-mir-8101
- mmu-mir-218-1
- mmu-mir-6966
- mmu-mir-698
- mmu-mir-6394
- mmu-mir-708
- mmu-mir-3473d
- mmu-mir-1948
- mmu-mir-700
- mmu-mir-101a
- mmu-mir-6905
- mmu-mir-7026
- mmu-mir-7212
- mmu-mir-5121
